NONMMUG004340
Mus musculus, miEAA, NPInter precursor

microRNAs (8):
mmu-mir-122, mmu-mir-200b, mmu-mir-21a, mmu-mir-224, mmu-mir-302a, mmu-mir-374b, mmu-mir-375, mmu-mir-494
